microRNA set: histone arginine N-methyltransferase activity (GO:0008469)
Species: Homo sapiens
Database: miEAA, GO Annotations indirect mature

microRNAs (105):
- hsa-miR-223-3p
- hsa-miR-3688-3p
- hsa-miR-19a-3p
- hsa-miR-184
- hsa-miR-6720-5p
- hsa-miR-3127-3p
- hsa-miR-92a-3p
- hsa-miR-6836-3p
- hsa-miR-6777-5p
- hsa-miR-424-5p
- hsa-miR-330-3p
- hsa-miR-194-3p
- hsa-miR-181a-5p
- hsa-miR-4251
- hsa-miR-3921
- hsa-miR-27b-3p
- hsa-miR-362-3p
- hsa-miR-2276-5p
- hsa-miR-4728-5p
- hsa-miR-3939
- hsa-miR-15a-5p
- hsa-miR-1296-3p
- hsa-miR-181c-5p
- hsa-miR-25-3p
- hsa-miR-6505-3p
- hsa-miR-6757-5p
- hsa-miR-4330
- hsa-miR-24-1-5p
- hsa-miR-611
- hsa-miR-451b
- hsa-miR-128-2-5p
- hsa-miR-24-2-5p
- hsa-miR-16-5p
- hsa-miR-6895-5p
- hsa-miR-1249-5p
- hsa-miR-1245b-5p
- hsa-miR-181d-5p
- hsa-miR-6756-3p
- hsa-miR-195-5p
- hsa-miR-4436a
- hsa-miR-4756-3p
- hsa-miR-4700-3p
- hsa-miR-3925-5p
- hsa-miR-4283
- hsa-miR-4653-5p
- hsa-miR-5001-3p
- hsa-miR-6808-5p
- hsa-miR-4323
- hsa-miR-4329
- hsa-miR-32-5p
- hsa-miR-329-3p
- hsa-miR-7112-5p
- hsa-miR-6785-5p
- hsa-miR-542-5p
- hsa-miR-6512-3p
- hsa-miR-3131
- hsa-miR-6797-5p
- hsa-miR-6856-3p
- hsa-miR-5699-5p
- hsa-miR-6893-5p
- hsa-miR-6791-3p
- hsa-miR-6722-3p
- hsa-miR-10b-5p
- hsa-miR-6829-3p
- hsa-miR-766-3p
- hsa-miR-1827
- hsa-miR-1909-3p
- hsa-miR-6761-5p
- hsa-miR-656-3p
- hsa-miR-6877-5p
- hsa-miR-940
- hsa-miR-96-5p
- hsa-miR-6721-5p
- hsa-miR-4297
- hsa-miR-4763-3p
- hsa-miR-5093
- hsa-miR-8485
- hsa-miR-181b-5p
- hsa-miR-7856-5p
- hsa-miR-5000-3p
- hsa-miR-6838-5p
- hsa-miR-6889-5p
- hsa-miR-27a-3p
- hsa-miR-361-3p
- hsa-miR-15b-5p
- hsa-miR-128-1-5p
- hsa-miR-497-5p
- hsa-miR-5581-5p
- hsa-miR-6778-3p
- hsa-miR-617
- hsa-miR-1207-5p
- hsa-miR-6883-5p
- hsa-miR-6849-3p
- hsa-miR-30b-5p
- hsa-miR-149-3p
- hsa-miR-92b-3p
- hsa-miR-3943
- hsa-miR-3919
- hsa-miR-6742-5p
- hsa-miR-3142
- hsa-miR-320a-3p
- hsa-miR-346
- hsa-miR-6734-3p
- hsa-let-7e-5p
- hsa-miR-484
